Organism: Xenopus tropicalis
Source: Gene Ontology annotations
Aspect: cellular component
Evidence codes: IEA electronic annotation

Genes annotated directly: located in, IEA (6):
- anxa4 (annexin A4)
- slc30a2 (solute carrier family 30 member 2)
- LOC100486017 (pancreatic triacylglycerol lipase)
- sycn (syncollin)
- pnlip (pancreatic lipase)
- LOC100127766 (uncharacterized LOC100127766)

GO term: zymogen granule membrane
The lipid bilayer surrounding a zymogen granule.
Identifier: GO:0042589
Parent terms: is a secretory granule membrane; part of zymogen granule
